ZNF528 (zinc finger protein 528)
Homo sapiens, TFLink, small- and large-scale evidence

Targets (666):
SCN8A, MAML3, ENY2, BYSL, PEX11B, CCDC34, DRC3, VPS33A, FASTKD4, ACTMAP, GULP1, RBBP5, VTCN1, FCHO1, SLX4IP, DMAC2L, AGTRAP, UBE2D3, FAM111A, TMCO1, DNM1L, C22orf15, ZNF57, FNDC3A, ZNF7,
EME1, UVRAG, USP47, ABHD13, CLCN3, EPHA3, ISLR2, GABRB3, RTF1, SPG21, PLSCR1, CRYAB, RBKS, CEP162, ZNF286B, ZNF136, CALCRL, RNF181, LTBP4, COX20, TMEM167B, RAPGEF2, TGFB1I1, CCS, SYNCRIP,
ANKRD11, ADGRL1, CNOT10, KDM4C, WDPCP, KLHDC1, RBM4B, NAPG, VMA22, CFDP1, ZNF165, MTHFD2, DNAJB5, BPTF, SGSM1, NEMP1, CALM2, ANKRD20A8P, RRP9, ARHGEF12, JUP, PDCD6, FASTKD2, NUDT16, CALM3,
FOXK2, RPH3AL, TM7SF3, AP3D1, ATP4A, SAE1, TFPT, DNAJC16, RUBCNL, TRIM28, NOSIP, APP, ZNF470, PPM1L, PCBP4, ZNF709, ORAI1, NR4A1, CCDC87, FRA10AC1, FBXO44, HFM1, ADNP, LAMP1, AIDA,
FRY, TNPO2, BORCS7-ASMT, POLR2J3, BORCS7, COMMD9, L3MBTL1, MGA, CEP78, POFUT3, ZNF551, C19orf47, MAP3K5, IL10RA, SLC44A1, ANKRD24, METTL25, FCRL5, VAC14, NEK1, DENND4C, BROX, HINFP, WDR12, ZNF8,
STK3, EPG5, ZSCAN26, MED23, CCAR2, CENPA, TADA1, ATAD3A, FRMD4B, GNAL, CALM1, MRPL27, LBR, SHISAL2B, CLSTN1, LMBRD1, CCNC, PCDHAC1, NOSTRIN, MTHFR, HGFAC, BNIP2, ZNF493, PHC2, FAM181B,
MTF2, DENND6A, ERCC8, COMMD4, BLOC1S1, BZW1, NEDD4L, EMC10, CCNT1, PRNP, ZNF680, GSTA4, SATB1, NUDCD1, MMEL1, UBAP1, HEMK2, PAK1, FRMD3, TEF, SLC35B4, TRIM36, MYMK, KCNQ1, MAP9,
HNRNPF, ADGRB2, GTF2H5, WDR62, ELAPOR2, ZNF148, MED28, ZNF582, ATL2, CABLES2, UBAP2L, NDUFAF2, LAMTOR1, CYP4A11, P2RX6, HDAC4, CARS2, SNRPD1, TCAF1, PICALM, MECP2, TNIP2, CPSF6, B4GALT4, EFCAB7,
GARIN5A, MCCC1, PLA2G4E, KAT5, LINS1, ZNF233, TRAJ23, TPRKB, HTR3A, CHAF1A, TTC24, GDAP1, HEMK1, ADAP2, PKNOX1, CTSC, TRAM1L1, RBPJ, ANKRD50, DHDH, ASMTL, PTPRD, WASHC2C, TPT1, WDR59,
NELFA, CDK20, ERCC1, TLN2, SULT2B1, CLASRP, UQCC6, INTS5, LATS2, ZNF528, JMJD4, STX4, TBC1D5, NICOL1, CROCC2, NCOR2, RBM39, VASP, EEFSEC, TRAF6, ZC3H11A, CARF, GEN1, PNRC2, BIN1,
RHOF, CLCN6, ALG1, CDK11A, RAB5A, NSFL1C, REXO5, ESD, CRLS1, DHFR, PNKP, EXOSC4, BTBD10, SACM1L, CEP128, SMG7, QTGAL, TRIP4, DNAJC12, KIF17, SREBF1, UBXN2B, ZFP30, SH3BP2, ADCYAP1R1,
PARP3, SLC38A2, ZNF292, RAB3IL1, ZZEF1, ABCC12, ZSCAN5A, MTHFSD, MIOX, SULT1A2, RIMOC1, APTX, PNPLA6, DPY19L4, YAP1, RABGGTB, MSH3, AFTPH, PLTP, UPP1, CD7, TNFAIP3, ARHGEF2, YKT6, TARS3,
ART3, PINK1, CCNYL1, DCAF13, DVL2, CIT, DRG2, HEXA, ITM2C, SAP18, ITGB5, CLN3, TPRA1, NAB2, TSR3, PCBP2, PHF19, SNRPA, KMT2A, C1QTNF12, MAFA, COL5A1, QRFPR, KMT2C, CTPS2,
NHSL1, KIAA0513, IPO11, DMTF1, WASHC2A, PHF3, LY6K, STUM, CYB5B, ZFAND1, WDR18, PHAF1, MAPK4, CEP68, PDCD2, NEXN, PARP2, RPS6KB1, NTHL1, TRIP6, MNAT1, CCDC9, PDCD10, PRPF31, DUSP26,
HSPA1B, IGFL4, SLC40A1, MOB1A, PDXDC1, MYO5A, DNAJA1, HMGXB3, SPAG7, MRPS31, RELB, HOXB5, C19orf12, GCAT, PLCXD1, IGLV7-46, NCAPG, WDR93, STYXL1, MYO1B, ADD2, GLA, SAMD7, ERI2, DMAP1,
BNC2, TRAPPC12, SPG7, CLPB, DIP2A, PC, NDUFAF1, CFAP61, CTNNA1, RBM15, USPL1, ZNF789, HEXIM1, BRD1, SF3A3, CHST12, SEMA4C, APBB2, SERAC1, ZBED6, LUM, BAG6, RPL37, SLC25A32, SH3GL2,
PRKCG, NSMCE2, ANKRD36C, CCDC107, PRKRIP1, ABHD14B, GET4, SLC31A2, TATDN1, IDH3A, RTRAF, METTL5, RIMS1, CCDC59, TLL2, EXD2, RUNX1, UGGT2, SPANXB1, HNF4G, HSD11B1L, HSD17B12, RRN3, RGS17, ACTR8,
CRYL1, PDK3, WASHC5, HTR5A, ABHD14A-ACY1, PGAM5, TP53I3, PCM1, LRRN2, IQSEC1, ZC3H14, ABI2, RPUSD3, OXSR1, MIF, GBA1, TACO1, ADPRS, HNRNPK, CISD2, NUDT11, WDR6, TSEN34, LRP1B, RAB12,
NUDCD3, SFXN5, PVALEF, KANSL1, NBN, FANCC, ACTR3, EMC2, USP19, ARRDC1, STX3, HEXIM2, CHMP4C, MED19, ERLIN1, RGMB, C17orf75, ELK1, TSC2, ALG10B, PCLAF, BAIAP2, EFCAB10, C12orf42, TRIB2,
PGK2, MBOAT7, IDS, FGD3, ZNF286A, SPNS1, ZFP69B, GTF2B, ANKRD12, BAZ2A, EPCAM, RABEPK, GOLGA3, LIG4, PCYT2, TEFM, TNNT1, SNAP47, ITGA7, LMAN2, PIERCE1, PDIA5, LDLRAP1, SERPINI1, RAB3GAP2,
PEX11A, CD200R1, VPS26A, MED20, MRPL38, SVOP, EFHB, IPO7, ZNF610, ZBED5, ARFIP1, LSM2, SPACA5, TVP23B, CLDN14, RNF43, ANKRD36, NDUFAF6, PDXK, MDH1B, RC3H2, HSPA1A, GNPTG, TNS1, SLC11A2,
XKR6, THUMPD1, DCTN4, RCBTB2, PPP1R3D, IMP4, CCBE1, SLC6A1, DPYSL4, SDHB, BPHL, PIP4K2C, MRPS2, ZNF512B, NBPF12, UPK3BL1, NCAM1, IL18R1, B4GALT6, EXOC4, SYNE2, HSPB2, SPRED1, CAPG, ALDH3A2,
HACL2, NDUFB7, PTDSS2, ZNF143, ZFYVE26, SLC2A13, TMX2, HOXB9, LTAP1, ATAD2, DCDC2, SPG11, FKBP8, FDXR, EIF4H, IBA57, LMF1, MCOLN1, FLRT3, UBE2E1, TMEM248, MORC2, EML2, ZNF461, LRRC37A3,
SIK2, RAG1, SPAG17, EPN1, KCNQ2, GFOD2, ENPP3, PIP4P1, STON2, PLA2G4C, ZNF343, DNAJC25-GNG10, PLD3, COX16, BAX, HNRNPH2, TNK2, TOP3B, ZNF84, INTS1, TBL3, DNAJC25, CCNE2, SLC35F6, PRRG2,
DGKD, IDO1, PSMF1, PIAS4, ZNF564, PCDHA7, ARSA, VAMP7, ITGB3BP, CARD8, CIB2, CACNG7, TUBA4A, ZNF875, PLEKHM3, HUS1, TOM1L2, SLC35E2B, ZNF182, THAP8, SLC33A1, VPS4B, SEMA6A, KRTAP9-6, UBR1,
C19orf81, JPH1, ACBD7, TMEM60, NR2F2, RMI1, TSLIG3B, MARCHF8, AOPEP, CD96, STOX1, GRB2, CAPN10, HMGB1, ZNF83, PHTF2, RBM4, GARS1, MKNK2, MDH2, CCDC32, MINDY3, ARHGAP22, OBSCN-AS1, PRDX3,
MEMO1, ZFP64, SIMC1, APEH, TCF25, SERF2, SPOCD1, NDUFB5, CASP9, COMMD2, BPIFB1, ATAD2B, DMXL1, ADRA1A, USP42, PRPF40B
